Gene set: R8 cell development (GO:0045463)
Species: Drosophila melanogaster
Database: FlyEnrichr library GO Biological Process GeneRIF Predicted zscore
Set type: genes predicted for the term from their co-expression with genes already linked to it

Genes (70):
salm ptc Dlish ci trn tkv Cirl Sema2b fz 18w snRNP-U1-70K ihog pzg PlexB glo heph Doc2 N ec bou bowl Inx3 pon Eogt CtBP
Lam exd TBPH B-H1 Toll-7 noc Nrx-IV Delta tara ft fj HnRNP-K hh Fas3 mth ds pod1 hbs en jing nkd Inx2 mav pk Lac
wg emc fz2 ed Psi rump ogre wls uif grh Wnt5 Acn drl esn shg Tollo tgo robo2 Gli sinu
